# Epithelial cell, Salivary gland

Organism: Mus musculus
Source: CellMarker 2.0
Tissue: Salivary gland
Condition: normal

Marker genes (4):
- Sox9 (SRY (sex determining region Y)-box 9): experiment (PMID 35075189)
- Vim29: experiment (PMID 35075189)
- Trp63 (transformation related protein 63): experiment (PMID 35075189)
- Irf628: experiment (PMID 35075189)

Cell Ontology: CL:0000066
Papers: Integration of single-cell transcriptomes and chromatin landscapes reveals regulatory programs driving pharyngeal organ development. Nature communications 2022 (PMID 35075189)
